Organism: Mus musculus
Source: miEAA, miRWalk Pathways mature

microRNAs (2):
mmu-miR-181a-5p, mmu-miR-324-3p

microRNA set: P02769 Purine metabolism
